Organism: Homo sapiens
Source: DisGeNET, all sources
Class: Neoplastic Process

Score 0.1 to 0.3 (1):
CD274

Score below 0.1, mostly text-mined (17):
- ERBB2 (erb-b2 receptor tyrosine kinase 2)
- ERCC1 (ERCC excision repair 1, endonuclease non-catalytic subunit)
- FGFR3 (fibroblast growth factor receptor 3)
- PDCD1 (programmed cell death 1)
- AKT1 (AKT serine/threonine kinase 1)
- CRP (C-reactive protein)
- ERCC2 (ERCC excision repair 2, TFIIH core complex helicase subunit)
- MTOR (mechanistic target of rapamycin kinase)
- PIK3CA (phosphatidylinositol-4,5-bisphosphate 3-kinase catalytic subunit alpha)
- AURKA (aurora kinase A)
- TP53 (tumor protein p53)
- TWIST1 (twist family bHLH transcription factor 1)
- NR1H2 (nuclear receptor subfamily 1 group H member 2)
- VEGFA (vascular endothelial growth factor A)
- SART3 (spliceosome associated factor 3, U4/U6 recycling protein)
- ZNF654 (zinc finger protein 654)
- ANKRD36B (ankyrin repeat domain 36B)

Disease: Advanced Urothelial Carcinoma
UMLS: C4725076
